Organism: Homo sapiens
Source: DoRothEA, low-confidence levels D and E
Confidence scale: A (highest, curated) to E (lowest, predicted from motifs or co-expression)

Confidence E, positive mode of regulation (598):
SEC23B, NXF1, S100A13, NCEH1, SCMH1, ACTR3, TSC22D4, PAGR1, PI4KA, CCDC40, SYNGAP1, ATP6V1A, ACTR2, SH3GLB2, TDRP, ST6GALNAC6, GGT7, LZTS3, CENPT, MMP17, GTF2IRD1, CDH24, DAPK3, SRRM2, GSDMD,
SPIDR, NAB2, MPP2, ATN1, STMN3, MAP1LC3A, FLT4, SDHC, HIPK4, PXN, TBX19, CENPB, CIMAP1B, CDC42EP1, NACAD, C11orf96, CACNA2D2, TMEM121, OGFR, ZDHHC14, ANKRD34A, DUSP8, GNB3, CCR10, FSD1,
RANBP3, FXYD1, ROBO3, POLR3B, PIANP, TLE2, FGD1, MROH1, MARCHF9, MLLT6, KANK3, DSCAML1, AGPS, TBX2, TMEM132A, ABI2, SNRPN, LCAT, STK25, LRP3, NR1H2, AGA, MAPK15, FAXC, ASPN,
USF2, GSDMB, PPP1R12C, TRAF1, IL17RC, FAM182B, TBC1D20, ZNF444, PDE6B, WDR13, MAF1, ZBTB46, CACFD1, COPRS, LIMS2, NINL, INTS11, SPECC1L, PCED1A, SRRM3, NARS1, MEIS3, ADAMTS10, ISYNA1, PDGFRB,
HMG20B, TSPOAP1, APBB1, PRKD2, TESK1, FAM50A, SERGEF, RASAL3, INPPL1, SLC12A4, CCDC13, HGFAC, CDK5RAP3, MARK4, HAND2, ZDHHC1, CRTC3, RGS12, RGS9, SNX33, ASXL1, CHST1, EML3, RRM1, ARAP3,
PDLIM4, GHITM, CYP21A2, BRSK1, DZIP1, LRPPRC, IRF4, SIGIRR, MAML1, DLG4, EGFL7, PHKA2, MAPK11, PPP1R3F, TUBG2, INAFM1, HDAC4, PRR14, TRIOBP, SHFL, PRPF40B, KCNIP3, TCF7L1, DENND4B, PIEZO1,
SYMPK, CPNE1, PXDN, PRKAR1B, RASD2, COL6A1, SIN3B, TMEM200B, EXD3, PRSS50, ACBD4, DACT3, LMTK3, DCUN1D4, MTCH2, LUC7L, GAS6, MAP3K10, PPFIA4, CARD19, PKIG, HES4, FKRP, FBXL12, GHDC,
CCNL2, TMEM240, RGL3, PNPLA6, PTPRU, ARRDC1, SDR39U1, CACNA1C, FBXO44, SLC4A3, ANKS3, MAPK8IP3, CDR2L, TP53I13, RAB3IL1, PPP2R5B, PACSIN3, EPOR, ECE1, ANKEF1, MEIS1, KCTD17, ACD, WDR86, PPT2,
MAP3K12, UCK1, KCNT1, RND2, C1QTNF4, DMKN, CSDC2, ATF4, PTMS, PDZD4, AGAP3, RAB11A, BRICD5, DXO, NPDC1, LAMB2, CPT1C, CRMP1, ASPH, PITPNM1, EGFL8, MYO15B, NRSN2, CRELD1, DHPS,
PTDSS2, SLC39A13, RHBDF1, FBXO2, ANKRD13B, CTIF, TRIP10, ENTPD6, ENKD1, PIP5K1C, STX2, SYDE1, CACNB3, PLEKHO1, CROCC, FAM229A, TBKBP1, NPR1, CTXN1, CYTH3, MOB2, NUMBL, MLLT1, CSNK1E, PHF2,
ULK1, ZDHHC8, DMPK, AKAP17A, CAMK2N1, PRR5, RASGRP2, MSI1, RBCK1, SLC4A2, FGF17, ADGRL1, ZNF853, VIPR2, MOV10, WDR6, SSH3, NCKAP5L, AKNA, NME3, PCCB, SHC2, HTRA3, LLGL2, CLTC,
SLC75A1, MIGA2, NTN5, PCBP4, UBXN11, NBL1, CERS5, LZTR1, UQCRC2, RAD9A, ARHGEF40, ARC, TCIRG1, DCST2, GRIK5, NCK2, CYGB, NFATC4, HDAC1, USP20, FBXW4, ADCY5, LZTS2, ZFTA, SYNGR1,
NXN, PALM, BEGAIN, NAXD, MAPK12, DOP1B, ZBTB17, FKBP8, C12orf57, HOXB4, LONRF2, ZNF783, SLC26A11, DGKQ, LMNTD2, CC2D1A, PLPPR2, SMPD3, UCN, MCM4, PCGF2, ADAM11, TNFSF12, CDK10, TMEM255B,
CLIP2, ANKRD13D, SEMA4C, SMARCD3, KCTD15, LRFN1, RILPL1, ARMCX4, CHD3, NAT14, LRRC75B, SHROOM1, MACROD1, PGGHG, MYO15A, THAP7, MCRIP1, IDH1, HOXB2, NLGN2, LTBP3, CFAP91, LAYN, CCDC74A, PLXNA3,
SLC25A27, POU6F1, DOCK6, IFT140, SLC39A9, GRK4, KAT2A, MIB2, ZNF579, SLC16A11, SPINDOC, PIP5KL1, GRK5, TAFAZZIN, DVL3, ZNF316, RHOT2, AKT1, CBX7, CTTN, PABPC1L, NRBP2, TNK2, SLC26A10P, PTOV1,
PSMC2, PDE9A, ZNF467, PELI3, DOC2A, NISCH, TVP23A, SGSM3, TLCD5, TCEAL2, ENTPD2, CCDC102A, RHPN1, PCSK4, GPSM1, NUPR1, RANGRF, TMEM150A, SPIRE2, P3H3, MAST2, RTL8C, CNRIP1, TCEA2, ORMDL2,
LSM11, TMEM91, UBALD1, PRRT2, GDF11, OTUD5, NPIPA3, FHIP2B, RILPL2, FBRSL1, COL18A1, GPR162, FEN1, AEBP1, PRSS53, EVA1B, NFASC, SMTN, SPACA6, TEAD2, FARP1, KIAA1755, RTKN, RNASEH2C, MRPL39,
HSD17B14, RBMS2, ZNF358, CDK18, CCDC92, ARHGEF1, DTX3, SLC22A17, LAMA5, CFAP36, CTC1, SNPH, METRN, KLHL22, NME4, STARD10, CLDN15, KAT8, MBD3, PABPN1, ARHGEF25, FOXP4, ZNF32, TMEM259, CPLX1,
BOK, SORBS3, SPEG, MRPS35, KLC2, SCARF2, CCDC159, P4HTM, RBPMS, MYO9B, AGPAT4, CRIP2, PRRT1, ANKRD10, SAFB2, MMEL1, NAALADL1, OSBPL5, CASKIN1, TMEM59L, KLHDC8B, ENO2, IRF3, ATG4B, MST1,
SEPTIN5, ZNF496, NCDN, HAP1, AK1, CTSF, HDAC10, RPL18, CDK9, DNAJC4, TSNAXIP1, TMEM184B, GPRASP1, SAT2, TPBG, ZSCAN18, TGFB1I1, COL9A2, GSTM2, DPP7, CERS4, HSD11B1L, HDAC6, COL11A2, PHLDB3,
GABBR1, PLPP7, RAB11FIP3, EFEMP2, MEF2B, NT5C3B, CLASRP, ZCCHC24, RTL5, RAB10, CCDC136, MAP4K2, CLIP3, LRRC3, SHF, TRO, CDC42EP5, AKAP8L, FOXO6, TTC7B, ZNF540, DCHS1, GDI1, HDAC7, OSBPL7,
MTA1, CFAP119, ADGRB1, DMWD, BCAM, GGA1, SGF29, PACS2, NPR2, PPP1R26, FBXO17, DDAH2, INPP5E, SGSM2, PAXX, TPM2, SLC45A1, ZNF580, SIPA1, VWA5B2, RAB34, GLIS2, COL6A2, MTSS2, TLE5,
RARRES2, SRF, B4GALNT4, CA11, SALL2, MUS81, TMEM8B, RGS11, PHF1, ARHGEF17, RNF215, PSD, ASIC3, SNRNP70, KRABD3, PKD1, TRMT61A, STARD3, SSBP4, CACNA1H, IL17RB, RGMA, ADK, CFAP410, HSF1,
CHRD, TSHZ3, LARP6, RAMP1, TEAD3, ADAM33, KLC1, LTBP4, SLC39A11, PHF21B, APBA3, MDK, KIF7, TDRD10, CCDC74B, RING1, ENTREP3, TAF1C, WHRN, TM9SF2, SFI1, ROR2, CLSTN3

Transcription factor: EBF4 (EBF transcription factor 4)
